# KRT78

Organism: Homo sapiens
Source: Harmonizome dataset Pathway Commons Protein-Protein Interactions
Set type: interacting protein
Association: protein-protein associations from low-throughput or high-throughput protein-protein interaction data
Measurement: association by data aggregation

keratin 78, type II. This gene is a member of the type II keratin gene family and encodes a protein with an intermediate filament domain. Keratins are the major structural proteins in epithelial cells, forming a cytoplasmic network of 10 to 12 nm wide intermediate filaments and creating a scaffold that gives cells the ability to withstand mechanical and non-mechanical stresses. The genes of the type II keratin family are located as a gene cluster at 12p13.13. Four pseudogenes of this gene family have been identified. [provided by RefSeq, Jul 2008] (NCBI Entrez Gene Database, 196374)

Genes (799):
AAK1, AAMP, ABCD3, ACACA, ACACB, ACAT1, ACOX1, ACTA2, ACTB, ACTBL2, ACTN4, AGL, AGO1, AGO2, AHCY, AHNAK, AHSA1, AIFM1, AIMP1, AIMP2, ALB, ALDH1B1, ALDH3A2, ALYREF, AMPD1,
ANAPC1, ANK2, ANKFY1, ANP32A, ANXA1, ANXA2, AP2A1, AP2B1, AP2M1, ARFGEF2, ARG1, ASAH1, ATG16L1, ATG3, ATG4B, ATG7, ATP2A2, ATP5F1A, ATP5F1B, ATP6V1G2, ATXN2L, AURKA, AURKB, AZGP1, AZI2,
BAG2, BAG4, BCAP31, BCL2L2-PABPN1, BMP2K, BUB3, C18orf32, C1QBP, CAD, CALCOCO2, CALM1, CALR, CAMK1D, CAMK2D, CAMK2G, CAMKK2, CANX, CAPRIN1, CAPZA1, CAPZB, CARM1, CAT, CAVIN1, CCT2, CCT3,
CCT4, CCT5, CCT6A, CCT7, CCT8, CDC42, CDC42BPB, CDC5L, CDCA4, CDK3, CDSN, CHLSN, CHMP2A, CHTOP, CKAP4, CKB, CLTC, CLTCL1, COPA, COPB1, COPB2, COPE, COPS5, CORO1C, CPAP,
CPSF6, CRK, CSE1L, CSNK2A1, CSTA, CTPS1, CTSA, CUL2, CUL3, CUL9, DAP3, DARS1, DAZAP1, DCD, DDB1, DDOST, DDR1, DDX1, DDX17, DDX20, DDX21, DDX24, DDX3X, DDX41, DDX5,
DDX6, DGAT2L7P, DHX15, DHX30, DHX36, DHX9, DLAT, DLST, DNAJA1, DNAJA2, DNAJC10, DNAJC13, DOK1, DOK7, DPF2, DSC1, DSG1, DSG4, DSP, DUT, DYNC1H1, DYNC1I2, DYNC1LI1, DYNC1LI2, DYNLL1,
EBNA1BP2, ECH1, ECPAS, EEF1A1, EEF1A2, EEF1B2, EEF1D, EEF1G, EEF2, EFTUD2, EIF2AK2, EIF3A, EIF3B, EIF3C, EIF3D, EIF3E, EIF3G, EIF3H, EIF3I, EIF3L, EIF4A1, EIF4G1, ELAVL1, ENO1, ENO2,
EPPK1, EPRS1, EWSR1, EXOSC10, EXOSC3, EZR, FAM120A, FAM91A1, FASN, FAU, FBXO22, FER, FLG, FLG2, FLII, FLNA, FLNB, FLNC, FOXK1, FOXK2, FTO, FTSJ3, FUS, FYCO1, G3BP1,
G3BP2, GABARAP, GABARAPL2, GAK, GANAB, GAPDH, GARS1, GCN1, GEMIN4, GEMIN5, GFAP, GGH, GLO1, GM2A, GMPS, GNL3, GOLGB1, GPC6, GPI, GPRC5A, GRPEL1, GRWD1, GSK3A, GSK3B, GSN,
GSTP1, GTF2I, GTF3C3, GTPBP4, GUCY2F, GYS1, H1-10, H1-2, H1-4, H2AC4, H2BC13, H2BC21, H4C6, HACD3, HADHA, HADHB, HCFC1, HCFC2, HDAC6, HERC2, HMGB1, HNRNPA0, HNRNPA1, HNRNPA2B1, HNRNPA3,
HNRNPAB, HNRNPC, HNRNPCL1, HNRNPD, HNRNPDL, HNRNPF, HNRNPH1, HNRNPH2, HNRNPH3, HNRNPK, HNRNPL, HNRNPM, HNRNPR, HNRNPU, HNRNPUL1, HRNR, HSD17B10, HSD17B4, HSP90AA1, HSP90AA2P, HSP90AB1, HSP90AB2P, HSP90B1, HSPA1B, HSPA1L,
HSPA4, HSPA4L, HSPA5, HSPA6, HSPA7, HSPA8, HSPA9, HSPB1, HSPD1, HSPE1, HSPH1, HUWE1, HYOU1, IARS1, IDS, IGF2BP1, IGF2BP3, IKBKE, ILF2, ILF3, IMPDH2, IPO5, IPO7, IQCB1, IQGAP1,
IQSEC1, IRGQ, IRS4, JUN, JUP, KARS1, KCNH2, KEAP1, KHSRP, KLHL12, KPNB1, KRT1, KRT10, KRT13, KRT14, KRT15, KRT16, KRT17, KRT18, KRT19, KRT2, KRT24, KRT3, KRT31, KRT32,
KRT33B, KRT35, KRT4, KRT5, KRT6A, KRT6B, KRT6C, KRT7, KRT71, KRT75, KRT76, KRT77, KRT8, KRT80, KRT81, KRT82, KRT85, KRT9, KTN1, KYAT3, LAMB2, LANCL1, LARP1, LARP4B, LARS1,
LGALS3BP, LIMA1, LIN7A, LRRC15, LRRC47, LSM12, LUC7L2, LYAR, LYZ, MAP1A, MAP1B, MAP1LC3B, MAP1S, MAP3K11, MAP7, MAPK14, MAPK8, MARK2, MARK3, MARK4, MARS1, MATR3, MCCC1, MCCC2, MCM3,
MCM5, MDH2, MDM2, MDN1, MELK, MIF, MKI67, MLEC, MMP2, MOV10, MPP2, MRE11, MRPL12, MRPS27, MSH6, MTPN, MTREX, MVP, MYBBP1A, MYH9, MYL6, NAP1L1, NAP1L4, NAT10, NBR1,
NCBP1, NEDD4, NEK9, NFKB1, NIPSNAP1, NIPSNAP2, NOC3L, NOM1, NONO, NOP2, NPM1, NQO2, NSUN2, NUAK1, NUCLEOLIN, NUDT1, NUDT21, NUFIP2, NUMA1, NUP210, NUP88, OGT, P4HB, PABPC1, PABPC4,
PABPN1, PACS1, PAICS, PAIP2, PC, PCCA, PCCB, PCMT1, PCNA, PDCD6, PDHB, PDIA3, PDIA4, PDIA6, PDPK1, PDXK, PEBP1, PEF1, PFN1, PFN2, PHB1, PHB2, PHGDH, PIGK, PIM1,
PKM, PKN1, PKN2, PKP1, PLEC, PLOD1, PLOD3, PLRG1, POLR1A, POLR1C, POLR2E, PPIA, PPL, PPP1CC, PPP2CA, PPP2CB, PPP2R1A, PPP2R1B, PPP2R2B, PPP3CB, PPP4C, PRDX1, PRDX2, PRDX3, PRDX4,
PRDX6, PRKAA1, PRKAA2, PRKAB1, PRKAB2, PRKACA, PRKAG1, PRKAG2, PRKCA, PRKCD, PRKCI, PRKCSH, PRKDC, PRMT1, PRPF19, PRPF38B, PRPF40A, PRPF6, PRPF8, PRPH, PRSS1, PSD4, PSMA2, PSMA4, PSMA6,
PSMA7, PSMB1, PSMB4, PSMC1, PSMC2, PSMC3, PSMC4, PSMC5, PSMC6, PSMD1, PSMD11, PSMD12, PSMD13, PSMD2, PSMD3, PSMD4, PSPC1, PTBP1, PTK2B, PUF60, PURA, PWP1, PYGL, QARS, R3HCC1,
RAB11FIP5, RACK1, RAE1, RAN, RANBP2, RANBP6, RANGAP1, RARS1, RASSF5, RBBP4, RBBP7, RBM25, RBM28, RBM34, RBM39, RBM4B, RBM7, RBMX, RBMXL2, RCBTB1, RCN2, RECQL4, RFC1, RFC2, RFC4,
RO60, RPL10, RPL10A, RPL10L, RPL11, RPL12, RPL13, RPL13A, RPL14, RPL15, RPL17, RPL18, RPL18A, RPL19, RPL21, RPL22, RPL23, RPL23A, RPL24, RPL27, RPL27A, RPL28, RPL3, RPL30, RPL31,
RPL34, RPL35A, RPL36, RPL37A, RPL38, RPL4, RPL5, RPL6, RPL7, RPL7A, RPL8, RPLP0, RPLP1, RPLP2, RPN1, RPN2, RPS10, RPS11, RPS12, RPS13, RPS14, RPS15A, RPS16, RPS17, RPS18,
RPS19, RPS2, RPS20, RPS21, RPS23, RPS24, RPS25, RPS26, RPS27, RPS27L, RPS28, RPS29, RPS3, RPS3A, RPS4X, RPS5, RPS6, RPS6KA1, RPS6KA3, RPS6KA4, RPS6KA6, RPS7, RPS8, RPS9, RPSA,
RPTN, RRBP1, RRP1, RSL1D1, RTCB, RTRAF, RUVBL1, RUVBL2, S100A7, S100A8, S100A9, SAFB, SAFB2, SAMHD1, SDHA, SEC23A, SEC23B, SEC24C, SERBP1, SERPINB3, SERPINH1, SERTAD4, SF3A1, SF3B1, SF3B2,
SF3B3, SF3B4, SFPQ, SGO2, SGPL1, SHMT1, SIK2, SIK3, SIRT2, SKA1, SKA2, SKA3, SLC16A1, SLC25A13, SLC25A3, SLC25A5, SLC25A6, SMARCA4, SMARCB1, SMARCC1, SMARCC2, SMC1A, SMC4, SNRNP200, SNRNP27,
SNRNP70, SNRPA, SNRPB, SNRPC, SNRPD1, SNRPD2, SNRPD3, SNRPE, SNRPF, SNRPG, SPR, SPTAN1, SPTBN1, SQSTM1, SRP14, SRP9, SRPK1, SRRM2, SRSF1, SRSF10, SRSF11, SRSF2, SRSF3, SRSF4, SRSF5,
SRSF7, SSB, SSBP1, SSR4, STAU1, STBD1, STIP1, STK10, STK3, STK4, STRAP, STRBP, SUB1, SUGP2, SURF4, SYK, SYNCRIP, TAF15, TANK, TARDBP, TBC1D2B, TBK1, TBKBP1, TCP1, TFG,
TGM1, TGM3, THOC6, TIA1, TIAL1, TIMM50, TMC1, TMED10, TMED2, TMED9, TMEM160, TMPO, TNIK, TNK1, TNK2, TNPO1, TNRC6B, TOP1, TP53BP1, TPR, TRA2A, TRAP1, TRIM21, TRIM28, TRIM45,
TSLIG3A, TSR2, TTBK2, TTN, TUBA1B, TUBA1C, TUBA4A, TUBB, TUBB1, TUBB2A, TUBB4B, TUFM, TUT4, TXN, U2AF1, U2AF2, UBA5, UBA52, UBC, UCHL5, ULK3, UNC80, UPF1, VCP, VIM,
VSIG8, WBP2, WDR48, WDR5, WDR62, WDR77, XPNPEP3, XPO1, XRCC5, XRCC6, XRN2, YAE1, YBEY, YBX1, YBX3, YWHAE, YWHAG, YWHAQ, YWHAZ, ZC3HAV1, ZCCHC8, ZNF207, ZNF326, ZNF638

Link: http://www.ncbi.nlm.nih.gov/gene/196374
